# central nervous system

Organism: Danio rerio
Source: ZFIN single-gene phenotypes, by affected structure or process
Aspect: zebrafish anatomy
Further genes annotated only to more specific terms: 1905

The brain and spinal cord.

Genes whose perturbation gives this phenotype (338):
- kap: (degenerate) kap<ty236a/ty236a> ZDB-PUB-970210-5
- ncbp2: (necrotic) ncbp2<hi1579Tg/hi1579Tg> ZDB-PUB-040708-1
- eif2s3: (necrotic) eif2s3<hi929Tg/hi929Tg> ZDB-PUB-040708-1
- rraga: (oligodendrocyte increased amount) rraga<st77/st77>; ue101Tg; ue102Tg (TL) ZDB-PUB-181107-12; (oligodendrocyte decreased amount) rraga<st77/st77>; ue101Tg; ue102Tg (TL) ZDB-PUB-181107-12; (central nervous system myelination decreased process quality) rraga<st77/st77> (TL) ZDB-PUB-181107-12; 1 more
- smg6 (SMG6 nonsense mediated mRNA decay factor): (necrotic) TU + MO1-smg6 ZDB-PUB-090511-1
- rpl36a: (necrotic) rpl36a<hi10Tg/hi10Tg> ZDB-PUB-040708-1
- slc2a1a: (morphology) WT + MO1-slc2a1a ZDB-PUB-060323-23; (morphology) WT + MO2-slc2a1a ZDB-PUB-060323-23; (apoptotic process increased occurrence) WT + MO1-slc2a1a ZDB-PUB-200513-11; 1 more
- unm_tu13: (degenerate) unm_tu13<tu13/tu13> ZDB-PUB-970210-19
- unm_m1201: (adrenocorticotropic hormone secreting cell increased amount) unm_m1201<m1201/m1201> ZDB-PUB-100210-1
- kep: (degenerate) kep<m733/m733> (AB) ZDB-PUB-970210-18
- ruvbl2: (necrotic) ruvbl2<hi2394Tg/hi2394Tg> ZDB-PUB-040708-1
- pcf11: (necrotic) pcf11<vbc8/vbc8> ZDB-PUB-190302-2
- ndr2: (ventral region decreased size) ndr2<m294/m294> (AB) ZDB-PUB-970210-6; (ventral region decreased size) ndr2<m122/m122> (AB) ZDB-PUB-970210-6; (ventral region decreased size) ndr2<m101/m101> (AB) ZDB-PUB-970210-6
- unm_tw17a: (degenerate) unm_tw17a<tw17a/tw17a> ZDB-PUB-970210-19
- rnf2: (decreased distribution) rnf2<ihb806/ihb806> (AB) ZDB-PUB-220921-1
- gtpbp4: (necrotic) gtpbp4<hi2345Tg/hi2345Tg> ZDB-PUB-040708-1
- nol10: (necrotic) nol10<hi2806Tg/hi2806Tg> ZDB-PUB-040708-1
- dhx16: (necrotic) dhx16<hi4049Tg/hi4049Tg> ZDB-PUB-040708-1
- tfip11: (necrotic) tfip11<sa3219/sa3219> (TL) ZDB-PUB-120207-1
- stil: (necrotic) stil<hi1262Tg/hi1262Tg> ZDB-PUB-040708-1
- rpl36: (necrotic) rpl36<hi1807Tg/hi1807Tg> ZDB-PUB-040708-1
- gor: (degenerate) gor<m776/m776> (AB) ZDB-PUB-970210-18
- rpl35: (necrotic) rpl35<hi258Tg/hi258Tg> ZDB-PUB-040708-1
- usp7: (necrotic) AB + MO1-usp7 ZDB-PUB-100105-30
- neflb: (neuron decreased amount) AB + MO1-neflb ZDB-PUB-181221-6
- nup133 (nucleoporin 133): (disorganized) WT + MO1-nup133 ZDB-PUB-181115-9
- pola1: (necrotic) pola1<hi1146Tg/hi1146Tg> ZDB-PUB-040708-1
- epas1b: (axon decreased amount) WT + MO1-epas1b ZDB-PUB-110520-12
- nup93: (necrotic) nup93<hi4Tg/hi4Tg> ZDB-PUB-040708-1
- rad21a: (necrotic) rad21a<hi2529Tg/hi2529Tg> ZDB-PUB-040708-1
- bysl: (necrotic) bysl<hi3351Tg/hi3351Tg> ZDB-PUB-040708-1
- rps5: (necrotic) rps5<hi577bTg/hi577bTg> ZDB-PUB-040708-1
- lama5: (morphology) WT + MO1-lama5 ZDB-PUB-051207-18
- rpsa (ribosomal protein SA): (necrotic) rpsa<hi1479Tg/hi1479Tg> ZDB-PUB-040708-1
- atp6ap2: (necrotic) atp6ap2<hi3681Tg/hi3681Tg> ZDB-PUB-040708-1
- abhd12: (glial cell absent) ue2Tg + MO3-abhd12 ZDB-PUB-161129-6
- snrnp70: (necrotic) snrnp70<hi3018aTg/hi3018aTg> ZDB-PUB-040708-1
- smad9: (degenerate) WT + MO1-smad9 ZDB-PUB-140410-10
- end: (degenerate) end<m591/m591> (AB) ZDB-PUB-970210-18
- cox17: (decreased amount) cox17<hza3/hza3> ZDB-PUB-200804-7
- fbxo5: (neuron decreased amount) fbxo5<x1/x1> ZDB-PUB-130514-1; (necrotic) fbxo5<hi2648Tg/hi2648Tg> ZDB-PUB-040708-1
- unm_m1166: (adrenergic neuron decreased amount) unm_m1166<m1166/m1166> ZDB-PUB-100210-1
- usp10: (necrotic) AB + MO1-usp10 ZDB-PUB-100105-30
- glra4a: (increased amount) WT + MO1-glra4a ZDB-PUB-190306-5
- gle1: (necrotic) gle1<hi4161aTg/hi4161aTg> ZDB-PUB-040708-1
- ube2d2: (increased amount) AB + MO2-ube2d2 ZDB-PUB-180719-12; (increased amount) AB + MO1-ube2d2 ZDB-PUB-180719-12
- cenpl: (necrotic) cenpl<hi3505Tg/hi3505Tg> ZDB-PUB-040708-1
- ent: (degenerate) ent<m584/m584> (AB) ZDB-PUB-970210-18
- wdr43: (necrotic) wdr43<hi821aTg/hi821aTg> ZDB-PUB-040708-1
- flb: (degenerate) flb<m224/m224> (AB) ZDB-PUB-970210-18
- otub1a: (necrotic) AB + MO1-otub1a ZDB-PUB-100105-30
- unm_m513: (degenerate) unm_m513<m513/m513> (AB) ZDB-PUB-970210-18
- mapk8ip3: (physical object quality) mapk8ip3<nl7/nl7> ZDB-PUB-130402-5
- usp45: (necrotic) AB + MO1-usp45 ZDB-PUB-100105-30
- beb: (degenerate) beb<m240/m240> (AB) ZDB-PUB-970210-18
- sox3 (SRY-box transcription factor 3): (apoptotic) WT + MO1-sox3 + MO2-sox3 ZDB-PUB-080630-4
- mcrs1: (apoptotic) mcrs1<ck018/ck018> ZDB-PUB-160608-9
- lef1: (decreased amount) lef1<zd11/zd11> ZDB-PUB-170825-4
- cud: (degenerate) cud<m409/m409> (AB) ZDB-PUB-970210-18; (degenerate) cud<m432/m432> (AB) ZDB-PUB-970210-18
- rbbp6: (necrotic) rbbp6<hi2993Tg/hi2993Tg> ZDB-PUB-040708-1
- psmc6: (necrotic) psmc6<hi3593Tg/hi3593Tg> ZDB-PUB-040708-1
- nel: (degenerate) nel<m728/m728> (AB) ZDB-PUB-970210-18
- smarca5: (necrotic) smarca5<hi550Tg/hi550Tg> ZDB-PUB-040708-1
- cct3: (necrotic) cct3<hi383aTg/hi383aTg> ZDB-PUB-040708-1
- unm_m1168: (adrenergic neuron decreased amount) unm_m1168<m1168/m1168> ZDB-PUB-100210-1
- chd3: (decreased thickness) WT + MO2-chd3 ZDB-PUB-151109-1
- usp3: (necrotic) AB + MO2-usp3 ZDB-PUB-100105-30
- solr: (degenerate) solr<m461/m461> (AB) ZDB-PUB-970210-18
- zmat2: (necrotic) zmat2<hi526bTg/hi526bTg> ZDB-PUB-040708-1
- unm_tw3a: (degenerate) unm_tw3a<tw3a/tw3a> ZDB-PUB-970210-19
- cenph: (chromatin condensed) cenph<tsu055Gt/tsu055Gt> ZDB-PUB-100625-28
- ori: (degenerate) ori<m769/m769> (AB) ZDB-PUB-970210-18
- ticrr: (necrotic) ticrr<hi1573Tg/hi1573Tg> ZDB-PUB-040708-1; (apoptotic) ticrr<hi1573Tg/hi1573Tg> ZDB-PUB-100119-22; (apoptotic) ticrr<hi3202aTg/hi3202aTg> ZDB-PUB-100119-22
- noc3l: (necrotic) noc3l<hi1019Tg/hi1019Tg> ZDB-PUB-040708-1
- mcm7: (necrotic) mcm7<hi1411Tg/hi1411Tg> ZDB-PUB-040708-1
- snrpf: (necrotic) snrpf<hi3808Tg/hi3808Tg> ZDB-PUB-040708-1
- wdr75: (necrotic) wdr75<hi2404Tg/hi2404Tg> ZDB-PUB-040708-1
- otud3: (necrotic) AB + MO1-otud3 ZDB-PUB-100105-30
- egl: (degenerate) egl<m691/m691> (AB) ZDB-PUB-970210-18
- ptw: (degenerate) ptw<m481/m481> (AB) ZDB-PUB-970210-18
- terf2: (necrotic) terfa<hi1182Tg/hi1182Tg> ZDB-PUB-040708-1; (necrotic) terfa<hi1182Tg/hi1182Tg> ZDB-PUB-080826-21
- ruvbl1: (necrotic) ruvbl1<hi1055bTg/hi1055bTg> ZDB-PUB-040708-1
- upf1: (necrotic) TU + MO1-upf1 + MO4-tp53 ZDB-PUB-090511-1; (necrotic) TU + MO1-upf1 ZDB-PUB-090511-1; (necrotic) TU + MO2-upf1 ZDB-PUB-090511-1
- plk1: (necrotic) plk1<hi1856Tg/hi1856Tg> ZDB-PUB-040708-1
- vangl2: (ventral region decreased size) vangl2<m209/m209> (AB) ZDB-PUB-970210-6; (degenerate) vangl2<m778/m778> (AB) ZDB-PUB-970210-6
- cacnb4a: (necrotic) WIK + MO1-cacnb4a ZDB-PUB-080124-6
- oprm1 (opioid receptor, mu 1): (decreased amount) AB + MO1-oprm1 ZDB-PUB-180106-1
- hsbp1b: (apoptotic) WT + MO2-hsbp1b ZDB-PUB-140303-9; (physical object quality) WT + MO1-hsbp1b ZDB-PUB-140303-9; (apoptotic) WT + MO1-hsbp1b ZDB-PUB-140303-9
- sf3a3: (necrotic) sf3a3<hi1950Tg/hi1950Tg> ZDB-PUB-040708-1
- xpr1b: (macrophage decreased amount) xpr1b<st87/st87>; gl22Tg ZDB-PUB-140917-11
- zbtb11: (degenerate) zbtb11<gl11/gl11> ZDB-PUB-170407-2
- pank2: (disorganized) ia50Tg; vu234Tg + MO1-pank2 ZDB-PUB-151019-5; (decreased distribution) ia50Tg + MO1-pank2 ZDB-PUB-151019-5; (disorganized) ia50Tg + MO1-pank2 ZDB-PUB-151019-5
- vik: (degenerate) vik<m331/m331> (AB) ZDB-PUB-970210-18
- unm_m685: (degenerate) unm_m685<m685/m685> (AB) ZDB-PUB-970210-18
- oprd1b: (decreased amount) AB + MO1-oprd1b ZDB-PUB-180106-1
- usp44: (necrotic) AB + MO1-usp44 ZDB-PUB-100105-30
- cdc37: (necrotic) cdc37<hi2062Tg/hi2062Tg> ZDB-PUB-040708-1
- paf: (degenerate) paf<m405/m405> (AB) ZDB-PUB-970210-18
- ccna2 (cyclin A2): (necrotic) ccna2<hi2696Tg/hi2696Tg> ZDB-PUB-040708-1
- ypel3: (glioblast (sensu Vertebrata) decreased amount) ypel3<b1310/b1310>; vu16Tg; vu234Tg ZDB-PUB-200617-20
- smc1al (structural maintenance of chromosomes 1A, like): (necrotic) smc1al<hi1113aTg/hi1113aTg> ZDB-PUB-080826-21; (necrotic) smc1al<hi1113aTg/hi1113aTg> ZDB-PUB-040708-1
- grinab: (neuron disorganized) sb1Tg + MO1-grinab ZDB-PUB-120117-10
- hwa (huluwa): (absent) hwa<tsu01sm> ZDB-PUB-181127-52
- atg4da: (malformed) AB + MO1-atg4da ZDB-PUB-150416-2; (degenerate) AB + MO1-atg4da ZDB-PUB-150416-2
- atxn3: (necrotic) AB + MO1-atxn3 ZDB-PUB-100105-30
- slc2a3a (solute carrier family 2 member 3a): (apoptotic process increased occurrence) WT + MO3-slc2a3a ZDB-PUB-200513-11
- unm_m590: (degenerate) unm_m590<m590/m590> (AB) ZDB-PUB-970210-18
- tfr1b: (necrotic) WT + MO1-tfr1b ZDB-PUB-041130-10
- smg5: (necrotic) TU + MO1-smg5 ZDB-PUB-090511-1
- psmd7: (necrotic) AB + MO1-psmd7 ZDB-PUB-100105-30
- psmd3: (neuron irregular spatial pattern) WT + MO1-psmd3 ZDB-PUB-151109-1
- rrm1: (necrotic) rrm1<hi318Tg/hi318Tg> ZDB-PUB-040708-1
- aurkb: (necrotic) aurkb<hi1045Tg/hi1045Tg> ZDB-PUB-040708-1
- usp20: (necrotic) WT + MO1-usp20 ZDB-PUB-100105-30
- polr2b: (necrotic) polr2b<hi2635Tg/hi2635Tg> ZDB-PUB-040708-1
- sf3b4: (necrotic) sf3b4<hi1159Tg/hi1159Tg> ZDB-PUB-040708-1
- rpl14: (necrotic) rpl14<hi823Tg/hi823Tg> ZDB-PUB-040708-1
- usp12b: (necrotic) AB + MO1-usp12b ZDB-PUB-100105-30
- wnt11f2: (ventral region decreased length) wnt11f2<tx226/tx226> ZDB-PUB-970602-19
- atp7b: (decreased amount) atp7b<hza7/hza7> ZDB-PUB-200804-7
- mybl2b: (necrotic) mybl2b<hi2561Tg/hi2561Tg> ZDB-PUB-040708-1
- glrx2: (apoptotic) WT + MO1-glrx2 ZDB-PUB-111206-8; (has fewer parts of type white matter) WT + MO1-glrx2 ZDB-PUB-111206-8
- spm: (degenerate) spm<m333/m333> (AB) ZDB-PUB-970210-18
- snrpd1: (necrotic) snrpd1<hi601Tg/hi601Tg> ZDB-PUB-040708-1
- mcm2: (necrotic) mcm2<hi1244Tg/hi1244Tg> ZDB-PUB-040708-1
- hoxb5b: (axon decreased length) vu19Tg + MO2-hoxb5b ZDB-PUB-200804-7
- fam168b: (decreased amount) WT + MO1-fam168b ZDB-PUB-200804-7; (increased amount) WT + MO1-fam168b ZDB-PUB-200804-7; (decreased amount) fam168b<hza8/hza8> ZDB-PUB-200804-7
- usp8: (necrotic) AB + MO1-usp8 ZDB-PUB-100105-30
- unm_m1147: (adrenergic neuron decreased amount) unm_m1147<m1147/m1147> ZDB-PUB-100210-1
- rpl28: (necrotic) rpl28<hi3893Tg/hi3893Tg> ZDB-PUB-040708-1
- paics: (degenerate) paics<hi2688Tg/hi2688Tg> ZDB-PUB-090706-19
- cyld2: (necrotic) AB + MO1-cyld2 ZDB-PUB-100105-30
- actl6a: (necrotic) actl6a<hi1072Tg/hi1072Tg> ZDB-PUB-040708-1
- prpf3: (necrotic) prpf3<hi2791Tg/hi2791Tg> ZDB-PUB-040708-1
- rpa1: (necrotic) rpa1<hi2877bTg/hi2877bTg> ZDB-PUB-040708-1; (necrotic) rpa1<hi2618Tg/hi2618Tg> ZDB-PUB-040708-1
- surf6: (necrotic) surf6<hi1769Tg/hi1769Tg> ZDB-PUB-040708-1
- pogza: (decreased thickness) WT + MO1-pogza ZDB-PUB-151109-1
- adss2l (adenylosuccinate synthase 2, like): (necrotic) adssl<hi1433Tg/hi1433Tg> ZDB-PUB-040708-1
- bap1: (necrotic) AB + MO1-bap1 ZDB-PUB-100105-30
- sen: (degenerate) sen<tm28a/tm28a> ZDB-PUB-970210-11
- rrm2: (necrotic) rrm2<hi688Tg/hi688Tg> ZDB-PUB-040708-1
- psm6: (necrotic) psm6<zf122/zf122> (AB) ZDB-PUB-080826-21
- ect2: (necrotic) ect2<hi3820aTg/hi3820aTg> ZDB-PUB-040708-1
- uhi: (degenerate) uhi<m172/m172> (AB) ZDB-PUB-970210-18; (degenerate) uhi<m476/m476> (AB) ZDB-PUB-970210-18
- usp39: (necrotic) AB + MO1-usp39 ZDB-PUB-100105-30
- unm_m613: (degenerate) unm_m613<m613/m613> (AB) ZDB-PUB-970210-18
- spi1b: (microglial cell decreased amount) spi1b<hkz24/hkz24> ZDB-PUB-161215-22
- shank3b: (decreased amount) shank3b<fdu201/fdu201>; fdu101Tg ZDB-PUB-180406-5
- ap4s1: (axon extension disrupted) AB + MO2-ap4s1 ZDB-PUB-200403-194; (morphology) icm05Tg + MO2-ap4s1 ZDB-PUB-200403-194
- birc5a: (necrotic) birc5a<hi1326Tg/hi1326Tg> ZDB-PUB-040708-1
- plrg1 (pleiotropic regulator 1): (necrotic) plrg1<hi3174aTg/hi3174aTg> ZDB-PUB-040708-1
- apo: (degenerate) apo<m404/m404> (AB) ZDB-PUB-970210-18; (degenerate) apo<m491/m491> (AB) ZDB-PUB-970210-18
- cdc6: (cell death increased occurrence) cdc6<tsu4305/tsu4305> ZDB-PUB-171007-1; (cell death increased occurrence) cdc6<tsu4305/+> + MO2-cdc6 ZDB-PUB-171007-1; (cell death increased occurrence) cdc6<tsu4305/+> + MO1-cdc6 ZDB-PUB-171007-1; 2 more
- nop56: (necrotic) nop56<hi3101Tg/hi3101Tg> ZDB-PUB-040708-1
- sf3b5: (necrotic) sf3b5<hi2271Tg/hi2271Tg> ZDB-PUB-040708-1
- snt: (degenerate) snt<tg226c/tg226c> ZDB-PUB-970210-11
- kif11: (necrotic) kif11<hi486Tg/hi486Tg> ZDB-PUB-040708-1
- npc1: (absent) npc1<zf3971/zf3971> (AB) ZDB-PUB-230404-50; (absent) npc1<zf3970/zf3970> (AB) ZDB-PUB-230404-50
- gli1: (has fewer parts of type white matter) gli1<ts269/ts269> ZDB-PUB-970210-11; (has fewer parts of type white matter) gli1<tm276b/tm276b> ZDB-PUB-970210-11; (has fewer parts of type white matter) gli1<te370a/te370a> ZDB-PUB-970210-11
- nxf1b: (necrotic) nxf1b<hi3248Tg/hi3248Tg> ZDB-PUB-040708-1
- chmp2a: (necrotic) chmp2a<hi3512bTg/hi3512bTg> ZDB-PUB-040708-1
- eif3d: (necrotic) eif3d<hi2230Tg/hi2230Tg> ZDB-PUB-040708-1
- mcm3ap: (necrotic) mcm3ap<hi471Tg/hi471Tg> ZDB-PUB-040708-1
- ddx55: (necrotic) ddx55<hi215Tg/hi215Tg> ZDB-PUB-040708-1
- phf5a: (necrotic) phf5a<hi1373Tg/hi1373Tg> ZDB-PUB-040708-1
- mysm1: (necrotic) AB + MO1-mysm1 ZDB-PUB-100105-30
- dhrs12la: (cell population proliferation increased occurrence) WT + MO1-dhrs12la ZDB-PUB-191110-8
- usp5: (necrotic) AB + MO1-usp5 ZDB-PUB-100105-30
- usp15: (necrotic) AB + MO1-usp15 ZDB-PUB-100105-30
- znf16l: (decreased amount) znf16l<st78/st78> ZDB-PUB-151016-15; (decreased amount) znf16l<st78/+>; znf16l<st97/+> ZDB-PUB-151016-15; (decreased amount) znf16l<st97/st97> ZDB-PUB-151016-15
- fen1: (necrotic) fen1<hi4026Tg/hi4026Tg> ZDB-PUB-040708-1
- lot: (degenerate) lot<m236/m236> (AB) ZDB-PUB-970210-18
- heatr1: (necrotic) heatr1<hi932Tg/hi932Tg> ZDB-PUB-040708-1
- tdgf1: (ventral region decreased size) tdgf1<m134/m134> (AB) ZDB-PUB-970210-6
- maj: (degenerate) maj<m506/m506> (AB) ZDB-PUB-970210-18
- esco2: (necrotic) esco2<hi2865Tg/hi2865Tg> ZDB-PUB-040708-1
- spw: (degenerate) spw<m332/m332> (AB) ZDB-PUB-970210-18; (degenerate) spw<m541/m541> (AB) ZDB-PUB-970210-18
- znf32: (neuronal stem cell increased amount) znf32<zf743/zf743> ZDB-PUB-160915-3
- appb: (morphology) AB + MO4-appb ZDB-PUB-121220-23
- foxc1a: (hemorrhagic) WT + MO2-foxc1a ZDB-PUB-090526-26
- ddx54: (necrotic) ddx54<hi1447Tg/hi1447Tg> ZDB-PUB-040708-1
- snw1: (necrotic) snw1<hi296bTg/hi296bTg> ZDB-PUB-040708-1
- uspl1: (necrotic) uspl1<hi3662Tg/hi3662Tg> (AB/TU) ZDB-PUB-120813-10; (necrotic) uspl1<hi3662Tg/hi3662Tg> ZDB-PUB-040708-1
- unm_to15d: (degenerate) unm_to15d<to15d/to15d> ZDB-PUB-970210-19
- usp43a: (necrotic) AB + MO1-usp43a ZDB-PUB-100105-30
- hinfp: (necrotic) hinfp<hi286Tg/hi286Tg> ZDB-PUB-040708-1
- nop58: (necrotic) nop58<hi3118Tg/hi3118Tg> ZDB-PUB-040708-1
- mib1: (morphology) mib1<m132/m132> (AB) ZDB-PUB-970210-10; (morphology) mib1<m178/m178> (AB) ZDB-PUB-970210-10; (cellular quality) mib1<ta52b/ta52b> ZDB-PUB-061227-11; 2 more
- awa: (degenerate) awa<tm17/tm17> ZDB-PUB-970210-19
- rbmx2: (cell death increased occurrence) rbmx2<ya102/ya102> ZDB-PUB-180704-7
- cdk1: (necrotic) cdk1<hi3235Tg/hi3235Tg> ZDB-PUB-040708-1
- usp25: (necrotic) WT + MO1-usp25 ZDB-PUB-100105-30
- oprd1a: (decreased amount) AB + MO1-oprd1a ZDB-PUB-180106-1
- sf3b1: (necrotic) sf3b1<hi3394aTg/hi3394aTg> ZDB-PUB-040708-1
- mybbp1a (MYB binding protein (P160) 1a): (necrotic) mybbp1a<hi1552Tg/hi1552Tg> ZDB-PUB-040708-1
- rbm22: (necrotic) rbm22<hi2667Tg/hi2667Tg> ZDB-PUB-040708-1
- rps11: (necrotic) rps11<hi2799Tg/hi2799Tg> ZDB-PUB-040708-1
- mak16: (necrotic) mak16<hi1055aTg/hi1055aTg> ZDB-PUB-040708-1
- smad1: (degenerate) WT + MO3-smad1 ZDB-PUB-140410-10
- hspa8: (necrotic) hspa8<hi138Tg/hi138Tg> ZDB-PUB-040708-1
- bud13: (cell death increased occurrence) bud13<ya103/ya103> ZDB-PUB-180704-7
- hdac8: (apoptotic process increased process quality) AB + MO2-hdac8 ZDB-PUB-180922-8; (apoptotic process increased process quality) AB + MO2-hdac8 + MO3-hdac8 ZDB-PUB-180922-8; (structure) AB + MO2-hdac8 ZDB-PUB-180922-8; 2 more
- unm_m1203: (adrenocorticotropic hormone secreting cell decreased amount) unm_m1203<m1203/m1203> ZDB-PUB-100210-1
- otud4: (necrotic) AB + MO1-otud4 ZDB-PUB-100105-30
- zez: (degenerate) zez<m512/m512> (AB) ZDB-PUB-970210-18; (degenerate) zez<m111/m111> (AB) ZDB-PUB-970210-18; (degenerate) zez<m97/m97> (AB) ZDB-PUB-970210-18; 1 more
- guw: (degenerate) guw<m585/m585> (AB) ZDB-PUB-970210-18; (degenerate) guw<m445/m445> (AB) ZDB-PUB-970210-18
- smc4 (structural maintenance of chromosomes 4): (necrotic) smc4<hi1143Tg/hi1143Tg> ZDB-PUB-040708-1
- voy: (degenerate) voy<m766/m766> (AB) ZDB-PUB-970210-18
- fermt2: (morphology) WT + MO1-fermt2 ZDB-PUB-080124-8; (morphology) WT + MO2-fermt2 ZDB-PUB-080124-8
- polr1d: (necrotic) polr1d<hi2393Tg/hi2393Tg> ZDB-PUB-040708-1
- ap1m3 (adaptor related protein complex 1 subunit mu 3): (disorganized) AB + MO1-ap1m3 ZDB-PUB-131115-9
- fam50a: (decreased amount) WT + MO1-fam50a ZDB-PUB-200728-5; (decreased amount) fam50a<ck125a/ck125a> ZDB-PUB-200728-5; (decreased amount) knu3Tg + MO1-fam50a ZDB-PUB-200728-5
- spz: (degenerate) spz<m250/m250> (AB) ZDB-PUB-970210-18
- faa: (degenerate) faa<m249/m249> (AB) ZDB-PUB-970210-18; (degenerate) faa<m83/m83> (AB) ZDB-PUB-970210-18
- unm_m383: (degenerate) unm_m383<m383/m383> (AB) ZDB-PUB-970210-18
- med19b: (necrotic) med19b<hi1518Tg/hi1518Tg> ZDB-PUB-040708-1
- mir25: (apoptotic) WT + MO1-mir25 ZDB-PUB-130408-9
- atp6v0ca: (necrotic) atp6v0ca<hi1207Tg/hi1207Tg> ZDB-PUB-040708-1; (necrotic) atp6v0ca<hi1207Tg/hi1207Tg> ZDB-PUB-080826-21
- usp28: (necrotic) AB + MO1-usp28 ZDB-PUB-100105-30
- rpl12: (necrotic) rpl12<hi3076Tg/hi3076Tg> ZDB-PUB-040708-1
- unm_m514: (degenerate) unm_m514<m514/m514> (AB) ZDB-PUB-970210-18
- rps15: (necrotic) rps15<hi2430Tg/hi2430Tg> ZDB-PUB-040708-1
- nkap: (necrotic) nkap<hi1477Tg/hi1477Tg> ZDB-PUB-040708-1; (necrotic) nkap<zf3216/zf3216> (AB) ZDB-PUB-191008-1
- polr2d: (necrotic) polr2d<hi2718bTg/hi2718bTg> ZDB-PUB-080826-21; (necrotic) polr2d<hi2718bTg/hi2718bTg> ZDB-PUB-040708-1
- smo: (anterior region decreased amount) smo<hi1640Tg/hi1640Tg> ZDB-PUB-161120-14; (decreased amount) smo<hi1640Tg/hi1640Tg> ZDB-PUB-190614-5; (decreased amount) smo<m841/m841> ZDB-PUB-110907-35
- usp4: (necrotic) AB + MO1-usp4 ZDB-PUB-100105-30
- ddx18: (necrotic) ddx18<hi1727Tg/hi1727Tg> ZDB-PUB-040708-1
- rpl11 (ribosomal protein L11): (necrotic) rpl11<hi3820bTg/hi3820bTg> ZDB-PUB-040708-1
- cct5: (necrotic) cct5<hi2972bTg/hi2972bTg> ZDB-PUB-040708-1
- pou3f1: (decreased amount) WT + MO1-pou3f1 ZDB-PUB-200804-7; (increased amount) WT + MO1-pou3f1 ZDB-PUB-200804-7
- mynn (myoneurin): (decreased amount) mynn<ioz054Gt/ioz054Gt> ZDB-PUB-220622-19; (decreased distribution) mynn<ioz054Gt/ioz054Gt> ZDB-PUB-220622-19
- ddx19b: (necrotic) ddx19b<hi1464Tg/hi1464Tg> ZDB-PUB-040708-1
- yju2: (degeneration) yju2<zd1000/zd1000> (AB) ZDB-PUB-120907-18
- kif23: (necrotic) kif23<hi1730Tg/hi1730Tg> ZDB-PUB-040708-1
- prpf8: (apoptotic) prpf8<gl1/gl1> ZDB-PUB-130708-8
- nucleolin: (necrotic) ncl<hi2078Tg/hi2078Tg> ZDB-PUB-040708-1
- ndc80 (NDC80 kinetochore complex component): (necrotic) ndc80<hi2080Tg/hi2080Tg> ZDB-PUB-040708-1
- itr: (degenerate) itr<m470/m470> (AB) ZDB-PUB-970210-18; (degenerate) itr<m680/m680> (AB) ZDB-PUB-970210-18; (degenerate) itr<m221/m221> (AB) ZDB-PUB-970210-18
- cops6: (necrotic) AB + MO1-cops6 ZDB-PUB-100105-30
- fam168a (family with sequence similarity 168 member A): (decreased amount) WT + MO1-fam168a ZDB-PUB-200804-7; (decreased amount) fam168a<hza6/hza6> ZDB-PUB-200804-7; (increased amount) WT + MO1-fam168a ZDB-PUB-200804-7
- mtor: (central nervous system myelination decreased process quality) mtor<xu015Gt/xu015Gt> (TL) ZDB-PUB-181107-12; (oligodendrocyte decreased amount) mtor<xu015Gt/xu015Gt> (TL) ZDB-PUB-181107-12
- rem2: (dopaminergic neuron apoptotic) WT + MO1-rem2 ZDB-PUB-100826-14
- top2a: (necrotic) top2a<hi3635Tg/hi3635Tg> ZDB-PUB-040708-1; (hemorrhagic) top2a<ucd3/ucd3> (AB) ZDB-PUB-111129-29
- usp33: (necrotic) WT + MO1-usp33 ZDB-PUB-100105-30
- bcl2l1: (hypoplastic) WT + MO1-bcl2l1 ZDB-PUB-120430-11
- rpl3: (necrotic) rpl3<hi2437Tg/hi2437Tg> ZDB-PUB-040708-1
- srp68: (necrotic) srp68<hi4153Tg/hi4153Tg> ZDB-PUB-040708-1
- klu: (morphology) klu<m472/m472> (AB) ZDB-PUB-970210-6
- bud31: (necrotic) bud31<hi1034aTg/hi1034aTg> ZDB-PUB-040708-1
- nono: (decreased size) WT + MO1-nono ZDB-PUB-151109-1
- gnl3l: (necrotic) gnl3l<hi1437Tg/hi1437Tg> ZDB-PUB-040708-1
- uchl5: (necrotic) AB + MO1-uchl5 ZDB-PUB-100105-30
- snip1: (cell death increased occurrence) snip1<ya104/ya104> ZDB-PUB-180704-7
- trim33: (macrophage decreased amount) trim33<t30813/t30813> (TU) ZDB-PUB-170721-7
- ccnb1: (degenerate) ccnb1<ta214/ta214> ZDB-PUB-970210-5; (necrotic) ccnb1<hi2734Tg/hi2734Tg> ZDB-PUB-040708-1
- srrt: (necrotic) srrt<hi591Tg/hi591Tg> ZDB-PUB-040708-1
- tpp1 (tripeptidyl peptidase I): (apoptotic) tpp1<sa11/sa11> ZDB-PUB-130423-4
- rpl13: (necrotic) rpl13<hi1016Tg/hi1016Tg> ZDB-PUB-040708-1
- u2af1: (necrotic) u2af1<hi199Tg/hi199Tg> ZDB-PUB-040708-1
- pole2: (necrotic) pole2<hi783Tg/hi783Tg> ZDB-PUB-040708-1
- snrpc: (necrotic) snrpc<hi1371Tg/hi1371Tg> ZDB-PUB-040708-1
- fbxw7 (F-box and WD repeat domain containing 7): (increased amount) fbxw7<stl64/stl64> ZDB-PUB-170901-12; (increased amount) WT + MO1-fbxw7 ZDB-PUB-170901-12
- slc7a6os: (malformed) AB + MO1-slc7a6os ZDB-PUB-150325-2
- cenpn: (necrotic) cenpn<hi3634Tg/hi3634Tg> ZDB-PUB-040708-1
- rps29: (necrotic) rps29<hi2903Tg/hi2903Tg> ZDB-PUB-040708-1
- brd2a: (cell death increased occurrence) AB + MO3-brd2a ZDB-PUB-170528-4; (cell death increased occurrence) AB + MO3-brd2a + MO4-tp53 ZDB-PUB-170528-4; (apoptotic process increased occurrence) AB + CRISPR1-brd2a ZDB-PUB-170528-4; 1 more
- rpl19: (necrotic) rpl19<hi1987Tg/hi1987Tg> ZDB-PUB-040708-1
- lama1: (morphology) WT + MO1-lama1 ZDB-PUB-120807-39; (hemorrhagic) WT + MO5-lama1 ZDB-PUB-090526-26
- clpb: (disorganized) WT + MO1-clpb ZDB-PUB-150120-3
- yur: (degenerate) yur<m627/m627> (AB) ZDB-PUB-970210-18; (degenerate) yur<m479/m479> (AB) ZDB-PUB-970210-18
- prdx3: (anterior region apoptotic) AB + CRISPR5-prdx3 ZDB-PUB-240606-5
- rrp1: (necrotic) rrp1<hi2689Tg/hi2689Tg> ZDB-PUB-040708-1
- unm_m1167: (adrenergic neuron decreased amount) unm_m1167<m1167/m1167> ZDB-PUB-100210-1
- ugdh: (morphology) ugdh<m310/m310> ZDB-PUB-140321-42
- gon: (degenerate) gon<m407/m407> (AB) ZDB-PUB-970210-18
- usp42: (necrotic) AB + MO1-usp42 ZDB-PUB-100105-30
- polr1a: (necrotic) polr1a<hi3639Tg/hi3639Tg> ZDB-PUB-040708-1
- rpl7: (necrotic) rpl7<hi1061Tg/hi1061Tg> ZDB-PUB-040708-1
- ptch2: (increased amount) AB + MO1-ptch2 ZDB-PUB-180719-12
- disp1: (ventral region decreased size) disp1<tm15a/tm15a> ZDB-PUB-970210-11; (ventral region decreased size) disp1<ty60/ty60> ZDB-PUB-970210-11; (ventral region decreased size) disp1<tf18b/tf18b> ZDB-PUB-970210-11; 1 more
- usp18 (ubiquitin specific peptidase 18): (necrotic) WT + MO1-usp18 ZDB-PUB-100105-30
- wdr46 (WD repeat domain 46): (necrotic) wdr46<hi1451Tg/hi1451Tg> ZDB-PUB-040708-1
- nup205: (necrotic) nup205<hi557Tg/hi557Tg> ZDB-PUB-040708-1
- dtl: (necrotic) dtl<hi447Tg/hi447Tg> ZDB-PUB-080826-21; (necrotic) dtl<hi447Tg/hi447Tg> ZDB-PUB-040708-1
- eftud2: (apoptotic process increased occurrence) eftud2<fn10a/fn10a> (TL) ZDB-PUB-161203-16
- cacnb4b: (necrotic) WIK + MO1-cacnb4b ZDB-PUB-080124-6
- ndrg4: (apoptotic) WT + MO2-ndrg4 ZDB-PUB-080415-16
- dbt: (functionality) dbt<ti274/ti274> ZDB-PUB-111115-1
- pnpla6: (apoptotic) TU + MO1-pnpla6 ZDB-PUB-121004-11
- utp15: (necrotic) utp15<la1908/la1908>; la116Tg ZDB-PUB-111011-36; (necrotic) utp15<hi1370Tg/hi1370Tg> ZDB-PUB-040708-1
- prnpb: (morphology) AB + MO1-prnpb ZDB-PUB-121220-23
- rps15a: (necrotic) rps15a<hi2649Tg/hi2649Tg> ZDB-PUB-040708-1
- usp36 (ubiquitin specific peptidase 36): (necrotic) AB + MO1-usp36 ZDB-PUB-100105-30
- slc30a1a: (spatial pattern) slc30a1a<sa17/sa17> (TL) ZDB-PUB-200403-148; (spatial pattern) WT + MO1-slc30a1a + MO4-tp53 ZDB-PUB-200403-148
- hub: (degenerate) hub<m727/m727> (AB) ZDB-PUB-970210-18
- appa: (morphology) AB + MO2-appa ZDB-PUB-121220-23
- unm_m1202: (adrenocorticotropic hormone secreting cell decreased amount) unm_m1202<m1202/m1202> ZDB-PUB-100210-1
- vps4a: (nucleate quality) vps4a<st201/st201> ZDB-PUB-241027-6; (increased amount) vps4a<st201/st201> ZDB-PUB-241027-6
- eif3f: (necrotic) AB + MO1-eif3f ZDB-PUB-100105-30
- ppm1g: (apoptotic) WT + MO1-ppm1g ZDB-PUB-130708-39
- rps8a: (necrotic) rps8a<hi1974Tg/hi1974Tg> ZDB-PUB-040708-1
- gdf3 (growth differentiation factor 3): (anterior region malformed) gdf3<zy52/zy52> (AB) ZDB-PUB-171117-6; (anterior region malformed) gdf3<zy51/zy51> (AB) ZDB-PUB-171117-6
- unm_ts40: (degenerate) unm_ts40<ts40/ts40> ZDB-PUB-970210-19
- usp19: (necrotic) WT + MO1-usp19 ZDB-PUB-100105-30
- unm_m488: (degenerate) unm_m488<m488/m488> (AB) ZDB-PUB-970210-18
- alg13: (necrotic) AB + MO1-alg13 ZDB-PUB-100105-30
- dgn: (degenerate) dgn<m372/m372> (AB) ZDB-PUB-970210-18; (degenerate) dgn<m94/m94> (AB) ZDB-PUB-970210-18
- josd1: (necrotic) AB + MO1-josd1 ZDB-PUB-100105-30
- otud5b: (necrotic) AB + MO1-otud5b ZDB-PUB-100105-30
- pes1: (has fewer parts of type oligodendrocyte myelin sheath) pes<vu166/vu166> (AB) ZDB-PUB-120306-13
- rps7: (necrotic) rps7<hi1034bTg/hi1034bTg> ZDB-PUB-040708-1
- unm_m1204: (adrenocorticotropic hormone secreting cell decreased amount) unm_m1204<m1204/m1204> ZDB-PUB-100210-1
- polr2g (RNA polymerase II subunit G): (necrotic) polr2g<hi3685Tg/hi3685Tg> ZDB-PUB-040708-1; (necrotic) polr2g<hi3685Tg/hi3685Tg> ZDB-PUB-080826-21
- polg: (mitochondrial chromosome decreased amount) polg<muz120/muz120> (AB) ZDB-PUB-151101-7; (mitochondrial chromosome decreased amount) polg<muz119/muz119> (AB) ZDB-PUB-151101-7; (cellular respiration decreased process quality) polg<muz119/muz119> (AB) ZDB-PUB-151101-7; 1 more
- upf2: (necrotic) TU + MO1-upf2 ZDB-PUB-090511-1
- nifk: (necrotic) nifk<hi1581Tg/hi1581Tg> ZDB-PUB-040708-1
- unm_m569: (degenerate) unm_m569<m569/m569> (AB) ZDB-PUB-970210-18
- cyld: (necrotic) AB + MO1-cyld ZDB-PUB-100105-30
- npc2.1: (decreased amount) npc2.1<y536/y536> (EKW) ZDB-PUB-210317-6
- gali: (degenerate) gali<m492/m492> (AB) ZDB-PUB-970210-18; (degenerate) gali<m510/m510> (AB) ZDB-PUB-970210-18
- usp13: (necrotic) AB + MO1-usp13 ZDB-PUB-100105-30
- dhd: (degenerate) dhd<m175/m175> (AB) ZDB-PUB-970210-18
- ufd1l: (necrotic) ufd1l<hi3471Tg/hi3471Tg> ZDB-PUB-040708-1
- polr1f (RNA polymerase I subunit F): (necrotic) polr1f<hi2573aTg/hi2573aTg> ZDB-PUB-040708-1
- nr0b1: (malformed) WT + MO3-nr0b1 ZDB-PUB-120410-7
- foxh1: (ventral region decreased size) foxh1<m768/m768> (AB) ZDB-PUB-970210-6
- unm_tj20c: (degenerate) unm_tj20c<tj20c/tj20c> ZDB-PUB-970210-19
- ap1m1 (adaptor related protein complex 1 subunit mu 1): (disorganized) AB + MO1-ap1m1 ZDB-PUB-131115-9
- dpysl2b: (has fewer parts of type white matter) WT + MO2-dpysl2b ZDB-PUB-111206-8
- etf1b: (decreased thickness) WT + MO1-etf1b ZDB-PUB-151109-1
- eif2b3: (glial cell (sensu Vertebrata) decreased amount) eif2b3<ck156a/ck156a> ZDB-PUB-210407-16
- gins3: (necrotic) gins3<hi1241Tg/hi1241Tg> ZDB-PUB-040708-1
- fbl: (necrotic) fbl<hi2581Tg/hi2581Tg> ZDB-PUB-040708-1; (decreased volume) fbl<hi2581Tg/hi2581Tg> ZDB-PUB-180227-2
- rps3a: (necrotic) rps3a<hi1290Tg/hi1290Tg> ZDB-PUB-040708-1
- usp24: (necrotic) WT + MO1-usp24 ZDB-PUB-100105-30
- nuf2: (necrotic) nuf2<hi2769Tg/hi2769Tg> ZDB-PUB-040708-1
- unm_tj20a: (degenerate) unm_tj20a<tj20a/tj20a> ZDB-PUB-970210-19
- win: (degenerate) win<tk254a/tk254a> ZDB-PUB-970210-17

Identifier: ZFA:0000012
Synonyms: cns
Parent terms: is a anatomical entity; is a nervous system
Child terms with annotated genes: brain (1966); floor plate (68); spinal cord (366); ventricular system (405); neuromere (108); grey matter (2); white matter (174); brainstem (162); roof plate (7)
